# GO0030301 cholesterol transport

Organism: Homo sapiens
Source: miEAA, miRWalk GO mature

microRNAs (23):
hsa-miR-92a-3p, hsa-miR-103a-3p, hsa-miR-130a-3p, hsa-miR-124-3p, hsa-miR-34c-5p, hsa-miR-744-5p, hsa-miR-335-5p, hsa-let-7b-5p, hsa-let-7a-5p, hsa-miR-34b-5p, hsa-miR-199a-5p, hsa-miR-30a-5p, hsa-miR-155-5p, hsa-miR-128-3p, hsa-miR-130b-3p, hsa-miR-92b-3p, hsa-miR-7-5p, hsa-miR-93-5p, hsa-miR-19b-3p, hsa-miR-26b-5p, hsa-miR-149-5p, hsa-miR-33a-5p, hsa-miR-26b-3p
